GO term: regulation of response to food
Species: Rattus norvegicus
Database: Gene Ontology annotations
Description: Any process that modulates the frequency, rate or extent of a response to a food stimulus.
Identifier: GO:0032095
Parent terms: is a regulation of response to nutrient levels
Regulates: regulates response to food
Child terms with annotated genes: negative regulation of response to food (20); positive regulation of response to food (6)
Aspect: biological process
Evidence codes: IDA direct assay; IEA electronic annotation; IMP mutant phenotype; ISO sequence orthology; ISS sequence or structural similarity

Genes annotated directly (4):
- Ghrl (ghrelin and obestatin prepropeptide): involved in, IDA PMID:17065340
- Ghsr (growth hormone secretagogue receptor): involved in, IEA
- Mtor (mechanistic target of rapamycin kinase): involved in, IDA PMID:16690869; IMP PMID:16690869
- Prkcg (protein kinase C, gamma): involved in, ISS; IEA; ISO

Further genes annotated to more specific terms (23):
- Adcy3 (adenylate cyclase 3)
- Agrp (agouti related neuropeptide)
- Bbs2 (Bardet-Biedl syndrome 2)
- Bbs4 (Bardet-Biedl syndrome 4)
- Cartpt (CART prepropeptide)
- Cck (cholecystokinin)
- Gcg (glucagon)
- Gdf15 (growth differentiation factor 15)
- Gfral (GDNF family receptor alpha like)
- Gpr45 (G protein-coupled receptor 45)
- Lep (leptin)
- Mc4r (melanocortin 4 receptor)
- Mkks (MKKS centrosomal shuttling protein)
- Nenf (neudesin neurotrophic factor)
- Npff (neuropeptide FF-amide peptide precursor)
- Npy (neuropeptide Y)
- Nucb2 (nucleobindin 2)
- Oprm1 (opioid receptor, mu 1)
- Or4m1 (olfactory receptor family 4 subfamily M member 1)
- Pomc (proopiomelanocortin)
- Ppara (peroxisome proliferator activated receptor alpha)
- Pyy (peptide YY)
- Ucn (urocortin)
